GPA2
Saccharomyces cerevisiae, YeastEnrichr library PPI Hubs BioGRID 2018

Set type: interaction partners of the named gene

Genes (53):
- CYR1 (adenylate cyclase)
- CCR4 (CCR4-NOT core exoribonuclease subunit CCR4)
- GUS1 (glutamate--tRNA ligase GUS1)
- GPA1 (guanine nucleotide-binding protein subunit alpha)
- KSS1 (mitogen-activated serine/threonine-protein kinase KSS1)
- HSP30 (Hsp30p)
- SLM1 (phosphatidylinositol 4,5-bisphosphate-binding protein)
- MPT5 (Mpt5p)
- TPO3 (spermine transporter)
- TPO4 (Tpo4p)
- MID2 (Mid2p)
- TPH3 (Tph3p)
- SYP1 (Syp1p)
- ASC1 (40S ribosomal protein RACK1 ASC1)
- PLC1 (phosphatidylinositol phospholipase C)
- IDH1 (isocitrate dehydrogenase (NAD(+)) IDH1)
- PDR12 (ATP-binding cassette multidrug transporter PDR12)
- GPB2 (Gpb2p)
- WSC2 (Wsc2p)
- INA1 (Ina1p)
- TPO2 (spermine transporter)
- WHI3 (mRNA-binding protein WHI3)
- OSH6 (oxysterol-binding protein OSH6)
- GPR1 (Gpr1p)
- UBA5
- FUS3 (mitogen-activated serine/threonine-protein kinase FUS3)
- YOR1 (ATP-binding cassette transporter YOR1)
- FAR8 (Far8p)
- OSH7 (oxysterol-binding protein related protein OSH7)
- YLR326W (uncharacterized protein)
- PMA2 (H(+)-exporting P2-type ATPase PMA2)
- DUR3 (Dur3p)
- WSC3 (Wsc3p)
- HNM1 (Hnm1p)
- MUP1 (Mup1p)
- HSC82 (Hsp90 family chaperone HSC82)
- MEP1 (ammonium permease MEP1)
- FLC2 (flavin adenine dinucleotide transporter FLC2)
- FTR1 (high-affinity iron permease FTR1)
- GPG1 (Gpg1p)
- MEP3 (ammonium permease MEP3)
- FLC1 (flavin adenine dinucleotide transporter)
- YGL108C (uncharacterized protein)
- RFS1 (flavodoxin-like fold family protein)
- PST2 (flavodoxin-like fold family protein)
- NUCB1
- GPB1 (Gpb1p)
- YGR130C (uncharacterized protein)
- RIM1 (Rim1p)
- YBL029C-A (uncharacterized protein)
- RGS2 (GTPase-activating protein RGS2)
- IME2 (protein kinase IME2)
- SFK1 (Sfk1p)
